mitochondrial DNA replication
Drosophila melanogaster, Gene Ontology annotations

The process in which new strands of DNA are synthesized in the mitochondrion.

Identifier: GO:0006264
Synonyms: mtDNA replication; replication of mitochondrial DNA
Parent terms: is a DNA-templated DNA replication; is a mitochondrial DNA metabolic process
Child terms with annotated genes: DNA synthesis involved in mitochondrial DNA replication (1)
Aspect: biological process
Evidence codes: IBA biological aspect of ancestor; IDA direct assay; IEA electronic annotation; IMP mutant phenotype; IPI physical interaction; ISS sequence or structural similarity; NAS non-traceable author statement

Genes annotated directly (6):
- mtDNA-helicase (mitochondrial DNA helicase): involved in, IMP PMID:17272269; IMP PMID:18593709; ISS; IBA; 1 more
- mtSSB (mitochondrial single stranded DNA-binding protein): involved in, IDA PMID:10506144; IDA PMID:11294889; IDA PMID:26446790
- PolG1 (DNA polymerase gamma subunit 1): involved in, IDA PMID:10506144; NAS PMID:15537632; IMP PMID:19924234; IDA PMID:26446790; 6 more
- PolG2 (DNA polymerase gamma subunit 2): involved in, IDA PMID:10506144; IMP PMID:11917141; NAS PMID:15537632; IMP PMID:19924234; 5 more
- rnh1 (ribonuclease H1): involved in, IMP PMID:30635398; IBA
- Top3alpha (Topoisomerase 3alpha): involved in, IMP PMID:20308575

Complexes and other annotated entities (1):
- Mitochondrial DNA polymerase gamma complex: involved in, NAS PMID:15537632

Further genes annotated to more specific terms (1):
PolrMT
